Organism: Homo sapiens
Source: miEAA, TransmiR Transcription factors precursor

microRNAs (4):
hsa-mir-133a-2 hsa-mir-133b hsa-mir-206 hsa-mir-133a-1

microRNA set: MYOG
